BRR2
Saccharomyces cerevisiae, YeastEnrichr library PPI Hubs BioGRID 2018

Set type: interaction partners of the named gene

Genes (105):
AAR2, ACC1, AIM4, BRR2, BUD31, CBC2, CCR4, CDC25, CEF1, CLF1, CUS1, CWC2, CWC21, CWC22, CWC23, CWC24, DHH1, DIB1, ECM2, EST1, FAB1, GCN2, GIP4, HEK2, HHF1,
HHF2, HSH155, HTB1, HTB2, ISW1, ISY1, KAR1, LEA1, LIN1, LSM2, LSM3, LSM4, LSM5, LSM6, LSM7, LSM8, LUC7, MET28, MMS22, MUD1, NAM8, NOG2, NTR2, PAB1, PRP16,
PRP18, PRP19, PRP2, PRP21, PRP22, PRP3, PRP31, PRP38, PRP39, PRP4, PRP43, PRP45, PRP46, PRP6, PRP8, PRP9, RFC2, RPC82, RPS17A, RSE1, SEA4, SEH1, SLU7, SMB1, SMD1,
SMD2, SMD3, SME1, SMX2, SMX3, SMY2, SNP1, SNR14, SNR6, SNR7-L, SNR7-S, SNT309, SNU114, SNU13, SNU23, SNU66, SNU71, SPO12, SPO20, SPP381, SPP382, SPT2, SSB1, STO1, SYF1,
SYH1, TIM17, URN1, YDL085C-A, YTA7
